Organism: Homo sapiens
Source: GTRD 20.06 (part 5 of 12)
Method: at least one ChIP-seq meta-cluster of the factor in the promoter, -1000 to +100 bp from the transcription start site

Bound genes, continued:
AC009522.1, ENSG00000257674, LINC01587, RAPGEF2, PSMB10, HCG18, CTXND1, LOC105376892, NXF3, PAQR9-AS1, SLC16A12, FAM89B, MTDHP4, ENSG00000243094, IGHV6-1, TMEM9B, PDGFD, GABRG2, CELF2, H2AC6, ENSG00000278928, ZSWIM8, ULBP3, LOC101929698, ENSG00000264066,
PHYHIPL, LYPLA2, MED29, SPNS2, CUEDC2, RAPGEF6, AL049594.1, ZNF665, PLAG1, TM7SF2, MAX, PICK1, WDR13, WIF1, DRC4, ENSG00000260602, CSRP3, ENSG00000214132, ENSG00000234761, ENSG00000229672, AP002360.3, FPR1, GNB2, MIR6090, TRMT11,
GALK2, PLOD3, AL121782.1, MND1, AC007881.3, ENSG00000251273, AC006116.9, SLC66A2, SH3TC2-DT, NPFFR2, UBE2L6, AP005131.3, PAQR9, SNHG11, ENSG00000229052, ECHS1, PCYOX1L, PARVB, ENSG00000229785, ARNT2-DT, TTC36, SCN4A, SNORA62, ZNF230-DT, IQANK1,
MIR3147HG, ROCK2, ENSG00000226976, MIR9-1, ZBTB11-AS1, TRBV7-6, ENSG00000250038, CXCL8, ENSG00000279959, ENSG00000270764, EFTUD2, PRAC2, AC011473.1, KIF17, TMEM119, RERG, LINC00664, ENSG00000279361, SLC35D2, ENSG00000241889, YARS2, XRCC1, B4GALT4, AC246787.2, ACOT11,
FARP2, UBE2F-SCLY, ADAM9, SYT9-AS1, ENSG00000225293, LINC02833, RNY4P30, SOX13, IRF9, NQO1-DT, DLK2, MYG1, AMDHD2, SLC45A1, ZNF366, LINC01140, EEF1A1P25, MIR1249, LOC107985789, KRT8P41, CD2BP2, CEBPB, ATG3, GALP, PMS1,
PANK1, PTK7, TTC14-DT, NKX2-3, ENSG00000265833, LINC01809, EDEM2, EYA4, NPAS2, ALDH1L1, ENSG00000246898, ENSG00000263082, Z98884.1, SLC7A11, APOL2, TCAF1, RAB40C, AGAP11, AC002470.1, ENSG00000248554, MZT1, MIR4433B, ENSG00000256646, ENSG00000235009, EIF2AK1P1,
ATP6V1A, ENSG00000276873, TTC4, ENSG00000259441, OSER1-DT, RN7SL793P, SPC24, PLEKHG6, PTCHD1, CACNA1H, ENSG00000259799, ENSG00000253853, PDZD9, IRAK1, LOC124900557, GABARAPL2, RNU6ATAC18P, NALF1, LOC105379100, ENSG00000277227, LOC105370887, ENSG00000230821, ELAVL4, UBE2V1, ILKAP,
ENSG00000258474, MASP1, AC239799.1, AGAP3, FILIP1L, CUTALP, BRD7, ADAP1, ENSG00000175779, AL137024.1, SDK1-AS1, KRT18P26, ENSG00000236018, GRIK5, LRRC32, PAXBP1, DDX4, TAB2-AS1, RN7SL76P, NT5C, ENSG00000275468, UBB, ENSG00000251550, KCNK2, ENSG00000244124,
RNA5SP530, LINC00708, AC006027.1, ENSG00000280155, NDUFAF7, DGKD, MTHFD2L, NCEH1, RUVBL1, RPL6P28, FAM221B, LOC100419092, ENSG00000280285, DYNLRB1, CHCHD2, IFT46, MRM3, TMEM51-AS1, PRSS3P1, CIBAR1, ENSG00000180385, RIMOC1, ENSG00000267764, BEX1, MPDU1,
FMR1, SLC38A12, MRLN, AC068672.1, MAP6D1, AC017074.2, ENSG00000250432, DOCK11, TP53AIP1, AC091685.1, PGM5P3-AS1, TGFBR3L, PLBD1, FBXO17, AC074135.2, ENSG00000181355, ENSG00000259192, AC092687.3, SLC25A46, SEPTIN7P11, NUP188, WT1-AS, AC135050.4, ZCCHC17, RN7SL189P,
GS1-24F4.2, ARHGEF26-AS1, CPXM1, FBXO41, FAM66B, ENSG00000255734, PRORSD1P, ENSG00000235663, HOXB7, PTP4A3, ZNF286B, AC244517.4, ENSG00000235808, DNAJC11, BCL7B, LOC100506869, LRP4-AS1, NIPBL, MCFD2, POLD3, ENSG00000262903, PRDM6-AS1, RNASEH2C, VRK2, STK3,
LRRC53, AC087749.2, ENSG00000274915, MAP3K7, SSR4, MAP1LC3B, KYAT3, KCNK7, ASRGL1, HEXIM1, MIR6859-1, LOC101928335, MORN5, ENSG00000240108, MIR1915HG, RN7SKP110, AC091544.5, ZNF777, ID3, ENSG00000233871, LMF2, RPL23AP79, TSKS, RN7SKP175, RELL2,
NOD1, ENSG00000256465, BCL2L13, CYP26B1, KBTBD12, ENSG00000240216, LSAMP, RN7SL443P, AP005136.3, ENSG00000271180, AL160411.1, AC027307.3, HOXA10-HOXA9, PRELID3BP5, LOC105369728, ENSG00000261691, PHF10, ENSG00000264943, DUSP6, RN7SL66P, H2AC16, PGAM2, MSANTD4, GPR79P, SACK1E,
LARS2, EPO, AJ003147.2, GOT2P6, ENSG00000256500, OSTM1-AS1, ENSG00000253560, ARX, HSPB6, RFPL4AP3, AC009478.1, LOC124900198, HOXC-AS2, CENPS-CORT, ENSG00000279073, IRAG1-AS1, NAMPT, RPL39L, RBMS3-AS2, RPL32P13, AC021491.1, CHKB-DT, LINC00869, ZNF408, GOLGA6L2,
SAT2, AC073323.1, CA2, LYPD1, AC133961.1, PRELID1, CD79A, DCANP1, SCFD1, CMC2, CYREN, MEIKIN, AC005256.1, HPX, AC105398.1, OLFM2, AC100830.3, HIBCH, C16orf95-DT, ZNF266, PRR15, ZNF566, ZNF593, ENSG00000275201, ENSG00000234678,
ENSG00000255193, PLG, AC113607.1, TBC1D8-AS1, NTM, CR559946.2, IGLV2-28, AC009630.3, ADAP2, DYNC1LI2, ENSG00000199883, MAT2B, RAMP1, TMEM259, WT1, ALG6, MPPED1, LY6G6D, ENSG00000271714, FCHO1, MIR5188, ALDOA, CXCL5, MAP2, RN7SL404P,
FAABTP, AC023906.2, SFT2D1, RBKS, LINC01460, CDC73, LOC124902752, MLF1, EEF1A1, DEFB133, RNF26, MTUS1-DT, AL355483.3, ETFRF1, PLCD3, LINC00671, AL160291.1, SLC26A11, EMC10, ENSG00000244086, BPIFA1, CARHSP1, CDIPTOSP, MAP3K5, ENSG00000235500,
CA5A, AMY2B, AL354984.1, ENSG00000258446, PLA2G15, FANCE, DPH2, ENSG00000270924, TMED2, AC012508.1, BSPRY, LOC105375523, SOWAHC, ENSG00000128438, AMBP, AGO3, ENSG00000205452, SEPTIN7, AC002310.4, ARHGEF19, ENSG00000267676, USO1, PRSS12, CYFIP1, TBCC,
NCS1, ZSWIM7, ENSG00000245156, LSM10, GXYLT1P7, ENSG00000163602, MPZL2, PAPLN, MSC, IGSF1, STIM1-AS1, ZC3H12A, ENSG00000251333, ZNF286A, MIR186, AACS, ENSG00000232455, BARX2, PHACTR3, ENSG00000237436, POP7, DECR1, RPS18P14, CBX3, FCMR,
LEPR, AL121790.2, AP000640.1, MIR3935, AC021594.1, AC105094.2, NTHL1, XPA, AL592071.1, AC079790.1, HADHB, ENSG00000267325, AC048344.4, ADPGK-AS1, ANKAR, AGR2, RAB36, CA4, CEP164P1, MDFIC, CAPZA2, CKS1B, HPN-AS1, UBXN7-AS1, POFUT4,
COL7A1, PRICKLE2-AS1, SIDT1, UST, INTS3, SDE2, MATN1, AC005901.1, MIR4269, GNG10, TCF24, GPR162, AKAP13, ACSM5, MEX3A, NR2F2-AS1, ENSG00000271538, CLIP4, ENSG00000278918, CEP135, AC108449.3, ZNF30, TMEM219, MDGA2, AC211476.2,
AC093627.7, EIF2A, AL591719.2, SMIM10L1, ENSG00000267685, MIR6745, GORASP1, SPG11, CHEK1, ENSG00000227945, COQ2, ENSG00000268729, ENSG00000213697, CC2D2B, GRHL1, AL450306.1, AGGF1P6, ENSG00000260865, SRGAP3, ENSG00000245750, ENSG00000259346, LOC105370061, ERVW-1, PSPC1P1, SORL1,
STARD6, AC064836.3, COQ7-DT, SPMIP6, CYTH3, ENSG00000187952, RNA5SP131, MIR3663, BOP1, RARRES2, TTC13, PDCD1, RPL41, OTOG, ENSG00000232090, AC009118.2, HNRNPA2B1, ENSG00000275527, EBLN3P, PTGDR, PGM2, MIR6802, LINC02950, THAP6, ATG13,
LOC100130268, HDIP1, TNKS2-DT, AKT2, SNORD115-41, AKR1D1, C14orf93, RPS20P30, CFAP298, ENSG00000256100, FANCD2, AC003102.1, RNASE2, TANC2, AC135507.1, SNORD108, HMGA2-AS1, DKK2, ENSG00000231909, FLVCR2-AS1, AL589843.1, ZIM2, GRM7-AS3, VEZF1, ENSG00000237415,
MIR613, SNORA68, ENSG00000262141, AC008759.2, NOMO3, RAD54B, RNU6-1068P, BMP3, GIPR, PDE7B, ENSG00000237438, ZNF462, LINC02249, AC019131.1, PLEKHG1, RABGAP1L-DT, INTS6L-AS1, ATP5PD, DAGLA, SCNN1B, LOC100128655, VPS9D1-AS1, AL450992.1, ENPP4, ENSG00000228466,
LINC01278, MIR4688, PLAGL2, AL450263.1, ENSG00000270299, ENSG00000251357, PRAMEF19, AC009292.2, ATF3, SEPTIN7P6, ENSG00000249289, RHBDL3, APOA4, EP300-AS1, SPRR2C, LRP5L, MCMDC2, YTHDC1, AC013724.1, ENSG00000232265, VN1R35P, BBS7, C2orf42, DDX59, FZD3,
LINC02002, AC026356.2, GIT1, AP001922.2, COL21A1, ENSG00000228685, ENSG00000279198, MORN4, URB2, PET117, AC005034.5, ENSG00000279809, ENSG00000278773, OR7E38P, YTHDF1P1, AC009126.1, ENSG00000235151, TERF2, UBE2W, ENSG00000279526, LOC124902694, DCAF16, RTKN2, ZXDC, KIAA2012,
MRPL15, CRYGD, KLRC2, WASHC5, ENSG00000251666, GJD3, TMEM26-AS1, TEKT3, CDCA7P1, RASSF1, ENSG00000240535, ENSG00000237259, CTSB, ENSG00000253242, RN7SKP231, MT-TN, PNO1, TSC22D1-AS1, LOC100420707, TMEM179, APTX, BHLHE22, AL512306.3, EFHC2, POLR2K,
ZNF614, FCRLA, IRF8, ENSG00000230807, MPV17, INCA1, FAM219A, SLC4A3, LEPROT, ENSG00000274310, ZBTB8B, TNNT3, MIR4500HG, LINC00668, ENSG00000183055, PROKR1, ENSG00000223714, TAF9B, ENSG00000236440, FTMT, LOC102723971, ENSG00000283016, PPIE, ANGPTL5, GOLGA8A,
AP005329.3, GPC1-AS1, ODAD3, TRBV25-1, NAT1, MSL3, SSRP1, YBX1P7, MARCHF10-AS1, MEIOC, SLF2, LOC100287856, PDK3, CPNE5, LINC02071, SNORD14C, TPRA1, AC104777.1, ZNF804A, C1RL-AS1, LRRC1-DT, SLC2A9, NFATC2IP, TUBB8B, ENSG00000272459,
AC079210.1, ENSG00000283256, KREMEN2, ENSG00000231304, NXPH3, SNX31, LAPTM4B, COL4A6, IL5, RPSAP16, FGF14, MIR654, FAM114A1, ENSG00000283010, EMC9, MIR346, ATP11A, NCR3LG1, SAMD14, RSPH6A, MIR409, DFFB, AC087239.1, AC233309.1, NEDD8,
ETHE1, CCDC162P, ENSG00000226912, PTK2B, SUV39H2, AL391119.1, TMSB15B, GLI3, SAP18, LCE4A, NDUFA8, ARHGAP11A, ENSG00000279806, STON1, ENSG00000233044, AC068473.5, LRTM2, TNPO2, ACTMAP, RNU5E-6P, RNU6ATAC31P, ETS2, ITCH, LTO1P1, NSUN3,
MORN2, PRSS2, ARHGAP40, OSBPL5, GAL, NEURL2, ENSG00000252011, DIO2-AS1, LINC01591, TRPC1, EEF1A1P36, CCDC186, IGLV3-22, ENSG00000283229, NIBAN2, TEX53, SLC24A3-AS1, ENSG00000271397, MRPS7, PMP22, ENSG00000228055, ENSG00000279742, LOC105377155, TEX52, RBM12B-AS1,
MED17, KLF13, SNORD110, TYMP, ENSG00000268869, HEXA-AS1, ENSG00000260990, RBM14-RBM4, TSNAXIP1, AL353801.3, GLIDR, SNX29P2, ACOT13, IGKC, FAM3C, TMEM14A, ENSG00000275646, MRGPRX13P, LOC93463, ENSG00000244313, CRYBB3, ENSG00000273674, ITPK1-AS1, ENSG00000283602, AGBL3,
WAPL-DT, C1orf116, C8orf88, AL050404.1, LOC100418965, MIR8059, AL022396.1, SEMA5A, CDADC1, LINC00538, RPS15AP8, AC093904.1, FAM20A, CHAF1A, VPS35, RPL27AP2, CDC37L1, RN7SKP253, ENSG00000227370, MEF2C, ITGB8-AS1, PRPF18, ENSG00000228485, VPS72, LINC00705,
ENSG00000260932, SORBS2-AS1, PLEKHG4B, SUMO1, AP001107.2, EEF1A1P45, NDP, ZNF135, MIR2392, ENSG00000228262, ENSG00000259350, GDAP1L1, ENSG00000234478, IFNGR2, TCP11L1, ENSG00000227110, LOC124900285, AC104984.3, ENSG00000280208, ENSG00000279271, ADRB1, RESP18, RPL9, MTX1, AC005921.2,
SMAGP, TRAJ23, AMN1, TPRG1, R3HDML-AS1, CDC20P1, SEC14L6, SHKBP1, NECTIN1-AS1, LINC01744, LINC01275, TXNRD3NB-1, HSD17B12, ITGA3, RNU4-41P, ENSG00000244490, ENSG00000264970, EML4-AS1, HAUS7, NPC1, ZNF227, AC092295.1, CEACAM19, IGFLR1, AC122138.1,
SPRY4, LACC1, CD63, SSH3, LMNA, MAJIN, VAPB, PIDD1, ENSG00000225900, RSRC1, MBTPS2, LOC124900542, ENSG00000264920, IL1RAPL2, CCM2, RASA2, C3orf80, STAU2, B3GNTL1P2, SNORD45B, RNF115, KCNJ15, EMC7, ENSG00000279859, RPS6KA1,
RPL23AP12, WDR5B-DT, ENSG00000228043, ENSG00000255725, ENSG00000223976, TMEM217, LOC100506444, KLF6, FDPSP6, SH2D2A, LINC02777, KDM2B, NAGS, RPL23AP82, ID4, P3R3URF-PIK3R3, LINC02613, ENSG00000260123, SRCAP-AS1, ARHGAP26-AS1, IL26, PDE4A, RNVU1-18, TLK1, AP000753.1,
NSMAF, RABEP1, PIGG, ZNF799, BAD, EIF5A2, TAF15, ENSG00000257820, ENSG00000259996, ENSG00000257433, RARG, ENSG00000232756, PITHD1, ZBTB34, ENSG00000249467, MAPKAPK3, CHKA, S100A9, MLF2, RPS27P18, ENSG00000263958, SMYD5, PRNP, CERT1, TRAJ49,
TXNDC11, USP35, ENPP7P8, LOC124900637, CHODL, ENSG00000255968, EEF2KMT, CUL5, NAF1, ENSG00000258404, MIR1207, CTSH, AC006065.3, ENSG00000236493, ENSG00000269026, AL357033.3, LINC01625, ENSG00000267595, ENSG00000273272, AC064853.1, FKBP4, PTPN6, ZNF56P, CPLANE1, YIPF1,
NCAPH, MTM1, BICRA-AS2, TWSG1-DT, AC079447.1, MYO18A, MIR3681, FAM86EP, LOC105376174, CYP1B1-AS1, AC009041.4, SLC9B2, LINC02226, ENSG00000254124, ENSG00000227910, ENSG00000254496, CCK, RNU6-801P, RN7SKP250, RGS4, GPR37, ANKS6, HMGN4, LINC02665, RB1,
AC113137.1, ENSG00000238249, AC005342.2, ANKRD9, VARS1, C6orf58, AC093277.1, ENSG00000257991, SUN2, ALG2, AIRIM, NDUFAF6, ZP3, LIN7B, ARNT2, SH3BP1, LRRN2, MAP4, TPD52, XPC, ENSG00000238008, AC003101.2, WIPF1-AS1, LYPLAL1, MIRLET7I,
PPBPP1, ENSG00000226900, CENPE, DNAI3, RCVRN, PACC1, RBM41, RN7SKP11, ENSG00000203363, ENSG00000261316, TMEM88, ENSG00000264070, ENSG00000231424, C11orf52, PITX2, UBE2L5, LINC02018, SDHD, KRT73-AS1, AL353593.1, UTP15, AC126118.1, SCARNA18B, LOC124900446, ADAT3,
NTRK2, SPRED1, STX5, SMIM14, EIF3A, EXTL3, AC074044.1, ERP44, WDR31, ARHGAP10, CRYL1, CCDC137, COX7A2, KRT18P42, PCNP, COMMD4, ZNF407, CACNG4, TLE3, WDR12, AC018511.1, CDH1, BTK, LIAS, ATP6V0D1-DT,
ENSG00000270914, ENSG00000229345, CCDC14, SRGAP1, PKIG, PCSK1N, IQSEC3P2, PRICKLE2-DT, GANAB, LOC124904137, HINT1, FCHSD1, ENSG00000279749, RNU6-250P, LINC01968, RNU1-58P, ARAP2, IMMP1L, ITM2A, CBL, CPA6, AC093074.1, STK4-DT, STAC3, ENSG00000267559,
GPRASP3, ENSG00000281781, AC244453.3, BSG, NIF3L1, OCLN, APOA5, BACE2, ENSG00000235738, ENSG00000226239, AC022182.1, LOC105372710, INPPL1, CCDC78, EXT1, PTPN23-DT, LMO4, LOC102606466, ENSG00000283141, ENO3, CCNO-DT, MT-TT, SMOX, AL022323.4, ENSG00000255236,
METTL27, NACA3P, QRSL1, ENSG00000237753, ENSG00000278876, TNS2-AS1, RBPJ, AAGAB, ZNF84, TMPRSS13, LRP2, ZNF23, DDX56, BEX2, ENSG00000259720, DSN1, HSD17B6, AC011518.1, ENSG00000260469, THAP7, RIT1, LHX6, PTPRO, ENSG00000232610, IMPG1,
SLC2A9-AS1, MELK, TXN, PDIA6, MARS2, ENPP7, IGLC4, ERP29, GLYATL2, ENSG00000224725, BRF2, CHAC1, HSPA8P3, RPL23AP28, DNAJB11, CHSY3, LOC105378289, MTCO3P2, ENSG00000266416, PGD, RPS10P5, IP6K1, ARL14EP, RPL21P60, AC008667.3,
LOC124904975, ENSG00000279065, HDAC4, INAFM1, MRFAP1, LINC01285, UQCRBP3, PTMS, PLEK2, CD2, PPT2, GLOD4, ARCN1, SCHLAP1, RNU6-1055P, CDC23, LOC105372107, ENSG00000224431, RPLP2, LINC02357, ENSG00000261226, ZC3H12C, ENSG00000242147, AC008572.1, MBLAC1,
DELE1, ENSG00000257135, CECR3, FALEC, DUSP18, BEX5, ACVRL1, ENSG00000237263, MFNG, ENSG00000230140, FKBP10, MCC, DACT3-AS1, ABCD2, MIR1253, LTN1, ENSG00000282381, CYKILR, ENSG00000224854, MTR, TMEM100, DCXR-DT, AL031432.3, DDX28, MIR583,
AL683887.1, SECISBP2L, CHRM4, PAGE4P1, ZMPSTE24, LOC100422106, ENSG00000230665, LRRC61, FES, FARS2-AS2, PTP4A2, NETO1, RFFL, AC117945.1, C1orf159, PRRG2, SMIM13, MIRLET7E, ENSG00000283228, SLC38A3, TBC1D14, ENSG00000255669, VRTN, AC023137.1, WNT3A,
RAB33B, ELFN2, TNFSF13, TUBG2, CLBA1, TNFAIP8, SPHK1, ENSG00000237990, MIR518A1, ZNF367, EIF1AXP2, CACNA1G, NCAM2, NXF1, ENSG00000230535, LNX1-AS2, AC139493.2, ENSG00000235645, RNA5SP88, ENSG00000265735, APOBEC3C, P2RY11, MIR205HG, MAGEC3, HIST1H3B,
AC084346.1, ENSG00000253456, IQCK-AS1, ENSG00000227747, AC231533.1, RPS12P6, BACE1, MAPKAPK5, EPM2AIP1, ZSWIM9, AC104063.1, ENSG00000218803, AC104564.2, AC092431.1, POM121, SNAP25-AS1, ENSG00000276805, HNRNPCL1, RNU6-1009P, AL160004.1, SERPINC1, SIL1, AL078587.1, CCDC167, SPNS3,
KIAA0930, TMEM196, SLC61A1, TRPA1, AC020913.1, SNX19, LOC124900324, ABCB4, HAX1, JAG2, AC010913.1, ZNF833P, MAGEB6, ATF6B, EXTL1, DSP-AS1, TNP1, ENSG00000271949, SRPRB, LAPTM5, MOCS1, AC022966.1, RAB20, ENSG00000224616, ENSG00000227857,
KIAA1549L, ENSG00000273112, RNA5SP324, SNX25P1, AC073314.1, AP002770.1, SPDYA, GATD3, DIAPH1-AS1, WSCD2, UBE2Q2P12, ENSG00000256557, APOC1, GOT2, ENSG00000253784, ENSG00000229836, MSMP, LINC01159, KRT86, BBS1, FICD, AC006148.1, HORMAD1, DCSTAMP, ANKRD62P1,
RNF145, HM13, MT-ND1, RPL36AP41, RN7SKP185, COL9A1, TNS4, SLC66A1, RPL13AP21, EHBP1-AS1, KRT18P23, DPYSL3, OSR2, ENSG00000213721, AC092807.2, DCAF10, E2F2, ENSG00000231942, MALRD1-AS1, SNORA9, MIR9-1HG, FXYD7, VPS36, TST, PPP1R3E,
ENSG00000280671, AGGF1P4, P3H1, TIPE3, ZNF154, CATSPER1, LINC02504, POLR1H, WFDC6, MIR6715B, FBXO8, ENSG00000282508, ENSG00000256902, ENSG00000226987, PGLS, ENSG00000232332, A1BG, RPL23AP57, NES, IL2RA, AC008115.2, SMIM12, REC8, DRC8, TNIK,
ENSG00000279136, TMEM176A, RCCD1, AC128709.1, ENSG00000253771, ENSG00000254610, SLCO2B1, DRAP1, MIR3907, LOC105370047, ENSG00000237402, CDK2, PHB2, COX4I1, UBXN8, HERC5, EOMES, PTPN7, MTBP, AC073343.2, LUCAT1, RWDD4, RNA5SP87, RNU6-73P, C2orf72,
PHYHD1, RPS15P7, AC069542.2, MIPEP, HACD2, MS4A13, AC003070.1, DHX33, HIPK2, ST3GAL6, RNVU1-2, RPAP2, TTBK1, HRG, ENSG00000279002, FMC1, ENSG00000281269, FAM229B, KRT20, MIOX, HTR1A, LOC124907890, AC007283.1, ARHGAP45, ENSG00000253288,
ENSG00000279466, SHLD2, ENSG00000254114, LOC124900887, ENSG00000270475, ENSG00000267396, IRAK3, GSTP1, LRRC15, RPL3, LINC00846, ZNF26, NDST4, S100A6, ENSG00000230097, AIRE, AC239802.1, STRA6, AC005695.2, AL133481.1, NIFK, RAD23B, ENSG00000258674, AC007292.3, GFM2,
ELF2, REEP5, AC008581.1, CTTNBP2, TCF4, C8B, REV1, ENSG00000255535, TNFRSF11A, ENSG00000124224, LHCGR, UGT8, LOC100420324, SIRT4, ENSG00000254924, B3GALT5-AS1, ENSG00000230138, SNORD35A, KIF26B-AS1, ENSG00000235008, LINC02139, ENSG00000216710, SMG6, UBE2V1P4, UTP25,
DRAM1, UNC119B, BRD4, AC025244.1, CBR3-AS1, UNC93B5, DCUN1D5, AC123912.1, RHOT1, RAB17-DT, AL606491.1, MIR4529, COQ8B, MIR769, TDRD10, CXADR, IGFL4, RPS4XP11, CCR1, PSMD14-DT, BCO1, LINC02882, SLC35E3, MYL3, MIR25,
IFT140, TAF5L, TRAM2-AS1, SMIM19, ARHGEF17-AS1, ENSG00000269755, SNORA81, ENSG00000279059, BACE1-AS, KCNAB3, ADI1, GNE, ZNF473, THOC5, MIR4681, OSBPL10-AS1, POLQ, PCDHGC5, FAM149DP, NDUFC1, GLULP4, SEPTIN12, ENSG00000203321, ENSG00000238058, ENSG00000226859,
RN7SKP232, AC064836.2, TBX1, BNIP1, NKD2, MTMR10, S100A1, ENSG00000232446, ENSG00000230146, AC107294.1, C10orf143, RNU1-15P, GGN, AC087893.2, SYCE2, HSD17B3, CHRNA5, LINC00863, GABRP, LOC124901524, OR7E59P, DBX2, ENSG00000280248, LINC00993, ENSG00000215297,
GPI, LINC01115, RPEP1, YIPF6, CCNI, ZNF771, TMEM143, WDR59, LINC01300, PCDHA11, ENSG00000249489, TTC17, IGLV2-8, PPIAP88, ABCG8, TMEM97, ENSG00000270713, ZNF679, LOC105370906, TMEM109, DHX29, NDE1, ENSG00000235924, AC008154.1, NPBWR2,
PTPN5, UBE2J1, ENSG00000235042, RNU6-742P, AKAP8L, SERPINA1, TCP10L, AL161782.1, CHST3, PIP5KL1, AC098484.2, AL162151.1, LINC01426, RPE65, PCBP3, AC023347.1, ENSG00000254067, ENSG00000200084, ENSG00000265061, PSMB7, ANKRD33B, AC025280.1, TRGV5, AP001107.4, MIR8070,
CEP128, MEIS3, NSMCE1-DT, BTBD19, GPC6, MRPL3, PFKP, ENSG00000255704, ENSG00000256799, YBX1, LAMA5-AS1, ELP3, MIR3136, AC008735.1, STK11, MRPL42P6, AL358215.1, FOXI1, IGHV7-27, RPL35AP18, AC116021.1, AL109837.2, ENSG00000229944, LINC00574, RNU6-1031P,
AP000692.2, RWDD3, AL392183.1, SEMA3B, XPO7, SEC14L5, ZNF667, U2AF1, ENSG00000261810, KRTAP9-6, ENSG00000234535, ENSG00000264345, AC011601.1, ENSG00000283201, CCDC102A, TSHZ2, MIR5687, IGFBP5, SLC2A2, SPINK1, LINC03152, TGFBR2, CUL2, ENSG00000271526, SIGLEC15,
ENSG00000249947, ALKBH2, LOC101929536, AEBP2, ANKLE1, AL133343.1, IRX5, FBXW5, ENSG00000218173, VWA3B, EDRF1-DT, B4GALT1, LOC730098, ENSG00000265451, ENSG00000215296, LL0XNC01-250H12.3, ENSG00000272617, AC008915.1, AC080013.6, TMEM156, ENSG00000271395, AC017048.3, OR7M1P, GJD4, EFCAB13,
GFER, LTV1, RN7SL444P, PLCB3, NOTUM, ENSG00000275386, ENSG00000267239, LRRTM1, QSER1, ACSS1, BDP1, MECOM, ENSG00000283332, ENSG00000144785, ZNF821, UVRAG, NRAD1, KIF4B, RNGTT, AL031598.1, AC126763.1, SNX29, ARHGAP9, COL13A1, MYBBP1A,
ENSG00000279576, ENSG00000220515, LRRC24, AC090099.1, ENSG00000231622, CEBPZ, HEBP1, ENSG00000249808, SDF2, CUTC, SLC26A9, WDR27, NIBAN3, LINC01116, ENSG00000248050, RN7SL4P, GAPLINC, RRP8, AC124893.1, RPS29P31, SPCS3-AS1, LOC124904072, SMPDL3B, CHFR, ENSG00000237517,
UCKL1-AS1, TARS1, ENSG00000203441, SESN1, MIEF2, RPS15A, AC135012.2, MIR1305, ENSG00000230311, CTDP1-DT, MLKL, RNU6-31P, MYL7, ENSG00000232065, ENSG00000201600, RINT1, BBLNP1, PSTPIP1, MAGEA1, CACNA2D4, PPP4R3B, ENSG00000259003, CEACAM16-AS1, NYNRIN, ENSG00000241767,
STRN4, ENSG00000255105, SEPHS1, PRSS35, VASH2, DCAKD, OSBPL1A, GIPC1, ATP1A4, HTT, KPTN, RNVU1-7, CDC42SE2, FBXL18, GSDME, AC025280.2, BBS2, LINC02784, AL365356.1, TRAJ30, ENSG00000229360, MAP3K2, H2BW2, ENSG00000213830, AC107021.1,
PDE3A, BLTP3B, PLEKHG7, ENSG00000186940, PLA2R1, MYO9A, TSPAN8, ENSG00000279886, MEGF6, ENSG00000233639, OR9R1P, ENSG00000248423, ENSG00000228453, ENSG00000223538, LINC02323, MIR3649, MRPL10, RNF7, ENSG00000266865, ATP8A1, MKRN4P, ENSG00000253421, LOC124902479, TRIM64B, SNORA73A,
MIR661, IFT56, MAPK7, REPIN1-AS1, SFSWAP, MIR4644, DMXL1, LSMEM1, TOMM20L, ENSG00000259581, ADGRD2, AC078909.1, CCDC85A, NDUFA1, LOC107984784, MIIP, LINC01990, TMEM183AP1, SCO1, MIR3142HG, MTDH, WDR83OS, EIF1AY, FTX, RPL36A-HNRNPH2,
ENSG00000276828, ENSG00000267640, CMTR2, METTL3, BISPR, TXNRD3, STAT1, MDH2, ENSG00000277916, PUS3, ZNF264, SNORD83A, LOC124900516, MT1JP, AC005695.3, ENSG00000224927, ENSG00000215199, ENSG00000259086, CMPK1P2, ENSG00000277206, NFKBIB, PHF21B, OGFRL1, MYBL2, OXTR,
ENSG00000232445, AC051619.8, LOC124904767, AC073133.1, KRTAP6-1, ATG14, TBX21, DNAJB6, DYNC2I1, NET1, SNRPD1, PLEKHN1, FLYWCH1-AS1, KRR1, ENSG00000244061, TTC7A, ZNF608, AC025580.3, MYO1D, ARMC6, SMCR8, AC016773.1, CLK3, CDC34, YRDCP2,
UFM1, AL450990.1, ENSG00000268669, DPPA3P3, POU4F1, IL17RE, ZNF630, LOC100133029, ENSG00000257021, DLG5, ENSG00000225603, ANKRD2, CD300LD, ENSG00000274637, AL358115.1, AC092447.8, MIR762, PTCRA, EGR4, DHODH, LINC00612, OGFR-AS1, TEX26-AS2, RPS26P31, SET,
RN7SKP252, PIK3R5, ENSG00000271490, CREB3L1, ZNF79, PNPLA7, C2CD2, DYNLL1, CWF19L1, ENSG00000279106, PDZD2, AC022613.2, CTDNEP1, CYP2G1P, ATP5MC1, AC007950.2, NIPAL4, CIB4, PPCDC, C2CD5, TSSC4, DNM1P33, NFKBIA, AL512357.1, MACC1-OT1,
SMIM29-AS1, IPO8P1, N4BP2, TNFSF14, LINC02175, ENSG00000258253, RTEL1, C3orf85, RECQL, AC061961.1, ENSG00000269473, ENSG00000169084, PARD6G, TIPE1, MIR5571, SULF2, TTC34, DPP4, ASB9, ENSG00000248155, ENSG00000258633, LOC101926964, AC104350.1, ENSG00000250536, ENSG00000241282,
SLC9D1, AGAP5, MIMT1, SH3BGRL2, LOC105376350, ENSG00000224614, FBXO3, EIF4BP3, ENSG00000258620, ST6GALNAC2, H2BP1, FKBP1A, SPPL3, EIF2S1, AL359915.1, AL138966.2, TMEM71, AC013436.1, ENSG00000253721, GGCT, NIFKP2, RHEX, BEST3, ENSG00000236124, ENSG00000280269,
ENSG00000271494, AMPD2, AL122035.2, NTAQ1, AP000894.4, SAP30L-AS1, FAM131C2P, BACH2, ENSG00000233684, MT-CO1, SYNPO2L-AS1, SYCE3, AC006116.5, ENSG00000213770, AC107079.1, LOC401703, SLC2A7, FGF14-IT1, GFUS, ARGLU1, LOC100533679, S1PR1, SP9, MBIP, ENSG00000233155,
ZNF534, CAV2-DT, AL162391.1, KBTBD3, RNA5SP532, PAPPA2, FAM78A, LINC03042, SEH1L, ENSG00000236939, PSRC1, ENSG00000234775, LURAP1, TMEM109-DT, RPL34-DT, MID2, BBLN, H3C8, ZNF853, AC090229.1, FAR2P4, LINC02307, ENSG00000250424, LINC01304, TEKT1,
RPL17P1, WNK2, LDB1, AC002310.2, GPX4, ENSG00000227018, GDF1, PCGF6, ENSG00000283000, NR5A1, CTTN, ACLY, ENSG00000277922, TBC1D12, AC108516.1, AFG2B, ENSG00000283221, MSI2-AS1, VWDE, DYNC2H1, PAXBP1-AS1, RTN4RL1-AS1, MIR3660, PTPRB, TEX47,
AL445183.1, ENSG00000267582, ENSG00000271380, TCERG1P2, ENSG00000203497, IGKV1D-8, MT1P3, PMF1, BICD1-AS1, GPR89P, PTPDC1, PAWR, NAP1L4, PPM1B, KAT2B, ENSG00000205360, TUSC3, AC022467.1, SFT2D2, ANXA7, ENSG00000225099, LOC100418723, LOC100130861, EIF5, HSPA12A,
ENSG00000278013, ENSG00000271741, GPS2P2, IL31, ENSG00000283316, AHCTF1, BRD2, TMEM86B, MARK4, AJ009632.1, AC007423.1, CCDC28A, FERMT1, IL4I1, AC005523.1, PITX3, RN7SL610P, MTHFSD, AC024560.3, LDB3, ENSG00000232944, BBC3, CBX2, AL136131.3, LYAR,
MTX3, LOC102724849, ENSG00000258870, GABRB2, GYG2, OR7A5, MEF2A, C22orf46P, AC091132.2, RAB9A, ENSG00000275395, ZNF516-DT, ABCA12, RRP12, ENSG00000280987, RAC2, CHPF, LINC02097, SDC2, CIAPIN1, GRIA4, RPL21P103, PRKAR1B-AS1, CASC9, SYVN1,
LINC00460, PSEN2, CSNK2A1, SF1, ENSG00000255088, CFAP184, LINC01589, ENSG00000258881, SNORA60, LINC00710, FAM111A, EPM2A, CRYGN, MIR621, MATN1-AS1, LOC124903436, ENSG00000232380, GTF2E2, ADD1, CD163, AC133550.3, PSMD9, LCMT1-AS2, SLC23A1, LINC01619,
ENSG00000279086, KCNJ16, NOVA2, RBM19, ENOX2, TMEM253, RNU6-921P, PCDHB6, CFAP221, POLR2F-AS1, HORMAD2-AS1, CARM1, ODF2, ITGA8, IFITM3P2, XAGE3, RPN1, RNU6-991P, RPL17P29, EARS2, VARS2, VWA8-AS1, RPL36AL, LINC01229, AC010654.1,
PARM1, EBI3, YEATS4, SLC38A11, MIR3690, FCRL4, DACT3, FAR2-AS1, ALG1L10P, STAG3L5P, WWC2-AS1, LINC00174, KCNG2, TSEN15, MAP3K11, FAM43A, ENSG00000277981, LOC124900188, UAP1L1, ENSG00000229546, PLA2G4E, AC087741.1, GPR180, LINC01332, ACRP1,
FAM234A, NBEA, ENSG00000213301, PRICKLE2, PJA1, AAMDC, SPECC1L-ADORA2A, IST1, EN2-DT, GIMAP7, ENSG00000243635, STAU2-AS1, PLEKHM2, MARCKS, PELI1, WAS, ATP2A2, LOC124900504, SYNDIG1, CHRND, AC025283.2, ENSG00000253954, REXO4, CLASP2, C6orf136,
ENSG00000258082, AL050403.2, TAF1A, GIGYF2, ABCD4, ENSG00000213713, AP000697.1, PTPN11, ENSG00000262810, PPP5C, ENSG00000267773, SLC35A2, ENSG00000270244, E2F8, ENSG00000254483, ENSG00000280106, ZBTB49, ENSG00000236751, CHST11, BAG5, TECTB, SCML2, LOC347097, AC087521.3, LINC01910,
ENSG00000231243, ENSG00000251026, PHACTR2-AS1, ZNF594-DT, KDM5C, ZKSCAN7, TBC1D3H, CARF, HMGN1, ENSG00000237118, AL121761.1, TTC14, DPAGT1, ENSG00000273734, ENSG00000255054, SSBP3, TMEM139, AP004609.3, RNU6-1272P, GREB1L-DT, AC093732.1, DDX43P3, AC073046.1, STX11, EPIC1,
DISP3, IGLV2-18, AC008875.1, RTN4R, OAF, TUBGCP2, TMEM121B, LINC00877, LINC00682, LIG4, NAA25, LINC02908, ENSG00000179967, SPTB, GOLPH3, MIR6504, KLHL38, ACP2, PSAT1, ENSG00000278822, TBC1D26, LINC02166, SLC39A9, LOC124900399, H2BC11,
ENSG00000268153, ENSG00000268148, KIF3C, OSGIN2, ENSG00000249057, NABP2, LINC02310, SLC7A7, ADGRG1, ALG1L9P, SRP14-DT, AC097372.1, GPAT4, RNU7-11P, LOC105377198, RWDD3-DT, RHOD, ENSG00000251304, ENSG00000279153, POLI, ASIC3, SSX2IP, COX20, ZDHHC11B, TLX3,
KCNV1, ENSG00000233313, MT-CYB, ENSG00000279277, VPS37B, TNFRSF25, MTF1, AP000254.2, MYT1L, IGF2BP1, AL391421.1, ENSG00000267001, AL136172.1, RASSF7, LINC02609, BRK1, ZMAT4, ENSG00000227589, MPPED2, RN7SL478P, ENSG00000256717, RPL35AP12, DPY19L4P1, IGKV3-11, SLC6A13,
RPS27P27, PPP4R4, AC012055.1, ENSG00000281039, CST1, ENSG00000236514, SCAMP1, GPR75, LINC00376, RIC8B, HTATIP2, SAPCD2, CELA3B, ENSG00000250860, ITIH4, MVK, MCM4, AANAT, LGI1, TTPA, ALDH7A1, RPL23AP7, ENSG00000227644, CARMIL3, PDCD6IP,
NKAPL, RPL6P1, AC084211.1, RP1L1, MIR7974, AC018926.2, DEFB129, AC087393.2, INPP4B, INAFM2, HOXC5, HNRNPAB, NUTF2, UICLM, AL513327.1, ENSG00000166848, ARL5C, RN7SL45P, SLC9A4, TMEM68, ENSG00000213885, FMO4, ENSG00000225282, ENSG00000224458, KCNA3,
ENSG00000249599, ENSG00000215448, DHRS9, ENSG00000239432, WDR35, ANKEF1, ACTA2, CRYZL2P, C1orf198, RBM27-POU4F3, PHF1, ENSG00000224129, ENSG00000234688, PVALEF, ZSCAN30, TTC39C-AS1, ENSG00000215900, ENSG00000236333, AC093249.2, ZNF284, AC013565.3, ENSG00000276185, ENSG00000229616, ASAH2B, NRIP3,
MIR218-2, PORCN, TCEAL5, DLX2-DT, AC091917.1, ENSG00000279743, ENSG00000201715, MT-ATP6, WDR37, ENSG00000279611, ENSG00000249673, EPN2-AS1, ZMIZ1-AS1, COMMD3, TMSB4XP4, EGR1, ENSG00000258284, SKP2, ZNF610, LOC105369329, PDLIM1, TESC, ENSG00000262728, AKT3, HAGHL,
LRRC14B, NCR1, TSNARE1, TPRXL, AC068768.1, ZNF121, CDC42P1, MYH15, S100A16, LINC00910, ENSG00000203616, PITPNA-AS1, CMC1, LINC00676, AC025475.1, UGGT1, RASL10A, FAM171B, LOC105377205, RBFOX2, ENSG00000224110, AC009053.2, CLEC2D, AL772202.1, ENSG00000224318,
FKBP7, MIR4295, AFAP1-AS1, LIN7C, KLHDC9, CALML3, ENSG00000230030, NPEPPSP1, LERFS, ATG9A, DUSP15, TTC23L-AS1, LOC105374428, MCRIP1, ENSG00000218073, TCFL5, CRELD2, ENSG00000270324, AC091588.1, ASB1, LOC124900410, GAR1-DT, AC254629.1, JMJD4P1, SHFL,
VAT1L, GPR137, LSM7, BUD13, ENSG00000254916, CLEC3A, ENSG00000248278, ZNF226, C17orf100, ENSG00000251342, MLLT10P2, SCNN1D, ENSG00000245112, LOC124904242, ENSG00000222460, CDH22, ENSG00000259275, C10orf88, RIT2, ENSG00000225506, SELENOV, ENSG00000241990, LINC02048, ENSG00000267116, TBXA2R

Factor: MYCN (MYCN proto-oncogene, bHLH transcription factor)
